Organism: Mus musculus
Source: Gene Ontology annotations
Aspect: biological process
Evidence codes: IMP mutant phenotype

Genes annotated directly (1):
- Wdr72 (WD repeat domain 72): acts upstream of or within, IMP PMID:35181734

GO term: endocytosed protein transport to vacuole
The directed movement of proteins imported into a cell by endocytosis to the vacuole.
Identifier: GO:0007038
Synonyms: delivery of endocytosed proteins to the vacuole
Parent terms: is a intracellular protein transport; is a vacuolar transport
